# positive regulation of proteasomal ubiquitin-dependent protein catabolic process

Organism: Arabidopsis thaliana
Source: Gene Ontology annotations
Aspect: biological process
Evidence codes: IBA biological aspect of ancestor; IDA direct assay; IMP mutant phenotype

Any process that activates or increases the frequency, rate or extent of the breakdown of a protein or peptide by hydrolysis of its peptide bonds, initiated by the covalent attachment of ubiquitin, and mediated by the proteasome.

Genes annotated directly (4):
- AT4G17410 (DWNN domain, a CCHC-type zinc finger): involved in, IMP (has input PRMT4B) PMID:27676073
- AT5G18650 (CHY-type/CTCHY-type/RING-type Zinc finger protein): acts upstream of or within, IDA PMID:23403577
- AT5G41560 (DET1 complexing ubiquitin ligase): acts upstream of or within, IMP PMID:24563205 | involved in, IBA
- DET1 (light-mediated development protein 1 / deetiolated1 (DET1)): involved in, IBA

Further genes annotated to more specific terms (9):
FZR3, CDC20.4, CCS52A2, CDC20.2, AT5G27945, FZR2, CDC20.1, CDC20.5, CDC20.3

Identifier: GO:0032436
Synonyms: up regulation of proteasomal ubiquitin-dependent protein catabolic process; up-regulation of proteasomal ubiquitin-dependent protein catabolic process; upregulation of proteasomal ubiquitin-dependent protein catabolic process
Parent terms: is a regulation of proteasomal ubiquitin-dependent protein catabolic process; is a positive regulation of proteasomal protein catabolic process; is a positive regulation of ubiquitin-dependent protein catabolic process
Regulates: positively regulates proteasome-mediated ubiquitin-dependent protein catabolic process
Child terms with annotated genes: positive regulation of anaphase-promoting complex-dependent catabolic process (9)
